# role of mal in rho-mediated activation of srf

Organism: Homo sapiens
Source: Harmonizome dataset Biocarta Pathways
Set type: pathway
Association: protein-pathway associations from curated pathways
Measurement: association by literature curation

Genes (19):
- ACTA1 (actin alpha 1, skeletal muscle)
- CDC42 (cell division cycle 42)
- DIAPH1 (diaphanous related formin 1)
- HNF1A (HNF1 homeobox A)
- HRAS (HRas proto-oncogene, GTPase)
- LIMK1 (LIM domain kinase 1)
- MAL (mal, T cell differentiation protein (MAL blood group))
- MAP2K1 (mitogen-activated protein kinase kinase 1)
- MAP2K2 (mitogen-activated protein kinase kinase 2)
- MAP3K1 (mitogen-activated protein kinase kinase kinase 1)
- MAP4K2 (mitogen-activated protein kinase kinase kinase kinase 2)
- MAPK1 (mitogen-activated protein kinase 1)
- MAPK3 (mitogen-activated protein kinase 3)
- MAPK8 (mitogen-activated protein kinase 8)
- RAC1 (Rac family small GTPase 1)
- RAF1 (Raf-1 proto-oncogene, serine/threonine kinase)
- RHOA (ras homolog family member A)
- ROCK1 (Rho associated coiled-coil containing protein kinase 1)
- SRF (serum response factor)

Link: http://cgap.nci.nih.gov/Pathways/BioCarta/h_malPathway
